Spag9
Mus musculus, miEAA, miRTarBase mature

microRNAs (12):
mmu-miR-7b-5p, mmu-miR-425-5p, mmu-miR-181a-5p, mmu-miR-17-5p, mmu-miR-34b-5p, mmu-miR-297a-5p, mmu-miR-541-5p, mmu-miR-124-3p, mmu-miR-223-3p, mmu-miR-340-5p, mmu-miR-362-5p, mmu-miR-30e-5p
